Compounds and their targets, Probes & Drugs
Organism: Homo sapiens

PD178254: PIN1 (biochemical pActivity 4.77)
β-Elemonic acid: PIN1 (biochemical pActivity 4.88)
PD178256: PIN1 (biochemical pActivity 4.89)
PD178286: PIN1 (biochemical pActivity 5.01)
LY266500: PIN1 (biochemical pActivity 5.21); KAT2B (biochemical pActivity 5.38)
PD178252: PIN1 (biochemical pActivity 5.55)
PD178323: PIN1 (biochemical pActivity 5.75)
Ac-Phe-Thr(PO3H2)-Pip-Nal-Gln-NH2: PIN1 (biochemical pActivity 6.26)
PD135996: PIN1 (biochemical pActivity 6.53); MGMT (covalent)
Ac-Bth-Thr(PO3H2)-Pip-Nal-Gln-NH2: PIN1 (biochemical pActivity 6.59)
PD135995: PIN1 (biochemical pActivity 6.68); MGMT (covalent)
PIN1 inhibitor API-1: PIN1 (biochemical pActivity 6.98)
Ac-Phe-D-Thr(PO3H2)-Pip-Nal-Gln-NH2: PIN1 (biochemical pActivity 7.74)
PD170066: PIN1 (covalent)
PD170068: PIN1 (covalent)
PD225093: PIN1 (covalent)
PD170070: PIN1 (covalent; biochemical pActivity 5.15)
PD170072: PIN1 (covalent; biochemical pActivity 5.68)
PD225081: PIN1 (covalent; biochemical pActivity 5.88)
PD225091: PIN1 (covalent; biochemical pActivity 5.88)
PD225086: PIN1 (covalent; biochemical pActivity 5.97)
PD225083: PIN1 (covalent; biochemical pActivity 6.14)
KPT-6566: PIN1 (covalent; biochemical pActivity 6.2)
PD224840: PIN1 (covalent; biochemical pActivity 6.21)
PD225088: PIN1 (covalent; biochemical pActivity 6.25)
PD225089: PIN1 (covalent; biochemical pActivity 6.36)
PD225092: PIN1 (covalent; biochemical pActivity 6.42)
PD225090: PIN1 (covalent; biochemical pActivity 6.44)
PD135293: PIN1 (covalent; biochemical pActivity 6.53)
PD225084: PIN1 (covalent; biochemical pActivity 6.57)
PD225087: PIN1 (covalent; biochemical pActivity 6.59)
PD225085: PIN1 (covalent; biochemical pActivity 6.6)
PD225082: PIN1 (covalent; biochemical pActivity 7.17)
PID-34: PIN1 (degrader)
PD005831: PIN1 (inhibitor)
Beta-(2-Naphthyl)-Alanine: PIN1 (inhibitor); F2 (inhibitor)
compound 20 [PMID: 25091930]: PIN1 (inhibitor; biochemical pActivity 6.71)
AG-17724: PIN1 (inhibitor; biochemical pActivity 7.1)
PIN1-3: PIN1 (inhibitor; biochemical pActivity 7.22)
BJP-06-005-3: PIN1 (inhibitor; biochemical pActivity 7.82)
